microRNA set: STK25
Species: Homo sapiens
Database: miEAA, miRTarBase mature

microRNAs (26):
hsa-miR-1179, hsa-miR-1245a, hsa-miR-1324, hsa-miR-186-5p, hsa-miR-338-3p, hsa-miR-3667-3p, hsa-miR-378a-5p, hsa-miR-4310, hsa-miR-4330, hsa-miR-4681, hsa-miR-4728-3p, hsa-miR-5001-3p, hsa-miR-628-5p, hsa-miR-640, hsa-miR-6513-3p, hsa-miR-6734-3p, hsa-miR-6759-3p, hsa-miR-6790-3p, hsa-miR-6821-3p, hsa-miR-6868-3p, hsa-miR-6892-3p, hsa-miR-7151-5p, hsa-miR-7157-5p, hsa-miR-8079, hsa-miR-891a-3p,
hsa-miR-92a-3p
